Structure: liver vasculature
Species: Mus musculus
Database: Alliance of Genome Resources curated wild-type expression
Identifier: EMAPA:35498
Parent terms: part of liver
Child terms with annotated genes: liver vascular element (20)
Aspect: anatomical structure

Genes expressed here (28):
- Acta2 (actin alpha 2, smooth muscle, aorta): (TS27, immunohistochemistry) PMID:12244553
- Adamts10 (ADAM metallopeptidase with thrombospondin type 1 motif 10): (TS28, knock-in reporter) PMID:30201140
- Ccdc134 (coiled-coil domain containing 134): (TS21, immunohistochemistry) PMID:29115376
- Ccl11 (C-C motif chemokine ligand 11): (TS20, immunohistochemistry) PMID:9365121
- Ccn2 (cellular communication network factor 2): (TS24, RNA in situ) PMID:12712324; (TS22, RNA in situ) PMID:12712324
- Cd2ap (CD2-associated protein): (TS28, immunohistochemistry) PMID:18177421
- Cd34 (CD34 antigen): (TS21, immunohistochemistry) PMID:7528578
- Cdkn2a (cyclin dependent kinase inhibitor 2A): (TS27, immunohistochemistry) PMID:35159350; (TS28, immunohistochemistry) PMID:35159350
- Csrp2 (cysteine and glycine-rich protein 2): (TS23, RNA in situ) PMID:9815145
- Fn1 (fibronectin 1): (TS24, immunohistochemistry) PMID:16836587; (TS27, immunohistochemistry) PMID:16836587; 3 more
- Gata2 (GATA binding protein 2): (TS28, knock-in reporter) PMID:16461905
- Gata4 (GATA binding protein 4): (TS28, immunohistochemistry) PMID:15767668
- Hhex (hematopoietically expressed homeobox): (TS26, immunohistochemistry) PMID:17580084
- Icam1 (intercellular adhesion molecule 1): (TS28, immunohistochemistry) PMID:16081067
- Jag1 (jagged 1): (TS22, RNA in situ) PMID:12244553; (TS20, RNA in situ) PMID:12244553; 1 more
- Kdr (kinase insert domain protein receptor): (TS21, immunohistochemistry) PMID:29115376
- Mir27b (microRNA 27b): (TS28, RNA in situ) PMID:19185580
- Myh11 (myosin, heavy polypeptide 11, smooth muscle): (TS24, knock-in reporter) PMID:33356387
- Notch3 (notch 3): (TS27, RNA in situ) PMID:12244553; (TS28, RNA in situ) PMID:12244553
- Pald1 (phosphatase domain containing, paladin 1): (TS22, knock-in reporter) PMID:22354871
- Pecam1 (platelet/endothelial cell adhesion molecule 1): (TS21, immunohistochemistry) PMID:38605277; (TS22, immunohistochemistry) PMID:15536133; 5 more
- Procr (protein C receptor, endothelial): (TS28, immunohistochemistry) PMID:12195698
- Ptprm (protein tyrosine phosphatase receptor type M): (TS22, RNA in situ) PMID:9510027
- Sdcbp (syndecan binding protein): (TS24, immunohistochemistry) PMID:23180153; (TS20, immunohistochemistry) PMID:23180153; 2 more
- Sparcl1 (SPARC-like 1): (TS28, RNA in situ) PMID:9199668
- Tek (TEK receptor tyrosine kinase): (TS20, RNA in situ) PMID:1630810
- Vcam1 (vascular cell adhesion molecule 1): (TS24, immunohistochemistry) PMID:16836587; (TS26, immunohistochemistry) PMID:16836587; 2 more
- Vezf1 (vascular endothelial zinc finger 1): (TS21, RNA in situ) PMID:9986727

Further genes annotated to more specific terms (15):
- Cd200 (CD200 molecule)
- Pdlim7 (PDZ and LIM domain 7)
- Flt1 (FMS-like tyrosine kinase 1)
- Reln (reelin)
- Adgrl4 (adhesion G protein-coupled receptor L4)
- Cyp2c29 (cytochrome P450, family 2, subfamily c, polypeptide 29)
- Gtf2ird1 (general transcription factor II I repeat domain-containing 1)
- Tead2 (TEA domain family member 2)
- Vwf (Von Willebrand factor)
- Rxra (retinoid X receptor alpha)
- Dmd (dystrophin, muscular dystrophy)
- Jarid2 (jumonji and AT-rich interaction domain containing 2)
- Cxcl12 (C-X-C motif chemokine ligand 12)
- Sco1 (SCO1 cytochrome c oxidase assembly protein)
- Angpt2 (angiopoietin 2)
